Organism: Homo sapiens
Source: Harmonizome dataset Pathway Commons Protein-Protein Interactions
Set type: interacting protein
Association: protein-protein associations from low-throughput or high-throughput protein-protein interaction data
Measurement: association by data aggregation

Genes (166):
IMMT, VDAC2, KRT7, CYC1, RAB7A, SFN, STIP1, PPIA, OAT, BSG, CALR, VDAC1, S100A10, HSP90AA1, RAB2A, GSTP1, LDHB, HBA2, CCT3, DLD, MAGEA6, HSPD1, TPM1, SLC2A1, TAGLN2,
HSPE1, BASP1, S100A11, MARCKS, UQCRC1, VDAC3, VIM, KRT8, APMAP, CANX, HSP90B1, CFL1, S100A2, ACTN1, KRT18, PPIF, GDA, GANAB, SLC25A12, FUBP1, DES, YWHAB, BCAP31, FSCN1, ANXA5,
HSPH1, ALDOA, GNB2, UBC, RAB14, CCT2, ATXN10, ATP5PO, NACA, EEF1D, CALU, GAPDH, AHSG, PCNA, CTNND1, LDHA, PDIA3, RPN1, ERO1A, CCT5, ITGB4, PPIB, CUL5, P4HB, ATF2,
GNS, PHB1, HADHB, RAB11A, PKM, TMX1, ATP2A3, YWHAG, DDX39B, ARF1, HADHA, MYL12A, SERPINH1, PTPN1, CYCS, MYL6, UQCRC2, PRDX3, PFN1, ATP1A1, TAF1, YWHAZ, TIMM9, HSP90AB1, TMED10,
PGAM1, COLGALT1, RHOC, TPM3, PGK1, PHB2, PSMD2, CS, CALM1, RPS27A, SLC3A2, ACADVL, VAPA, ENO1, PCBP1, CAPN1, CD44, GRPEL1, HK1, TXNDC5, SHMT2, EIF5A, AHCY, SLC25A13, ANXA1,
AHNAK, FH, EEF2, SQOR, HNRNPH1, SFXN1, ITGB1, GLUD2, TACSTD2, ARF6, HSPB1, TAX1BP3, ATP5F1B, TPI1, PEPD, MVD, NME2P1, CTNNB1, PDIA4, PARD6A, ATP2A2, ANXA3, TCP1, RTN4, RAB2B,
ERP29, PRDX5, ITGA2, MDH2, TFRC, CAP1, MYDGF, CTTN, DDOST, TUBB, ARF4, TPM4, CCT4, SAP18, CLIC1, SNTA1

Set: GLS
glutaminase. This gene encodes the K-type mitochondrial glutaminase. The encoded protein is an phosphate-activated amidohydrolase that catalyzes the hydrolysis of glutamine to glutamate and ammonia. This protein is primarily expressed in the brain and kidney plays an essential role in generating energy for metabolism, synthesizing the brain neurotransmitter glutamate and maintaining acid-base balance in the kidney. Alternate splicing results in multiple transcript variants. [provided by RefSeq, Jan 2012] (NCBI Entrez Gene Database, 2744)
Link: http://www.ncbi.nlm.nih.gov/gene/2744
